# Respiratory chain complex I (early intermediate NDUFAF1 assembly), mitochondrial

Organism: Homo sapiens
Source: Harmonizome dataset CORUM Protein Complexes
Set type: protein complex
Association: protein-protein complex associations from curated complexes
Measurement: association by literature curation

Genes (7):
NDUFS7, NDUFAF1, NDUFA9, MT-ND1, NDUFA6, NDUFS3, NDUFB6

Link: http://mips.helmholtz-muenchen.de/genre/proj/corum/complexdetails.html?id=2884
